# RP11-23N2.4

Organism: Homo sapiens
Source: miEAA, NPInter mature

microRNAs (3):
hsa-miR-190a-5p hsa-miR-190b-5p hsa-miR-450a-1-3p
